FPR1 (Homo sapiens): relations recorded in curated interaction databases

FPR1 interacts with AARS2 (BioGRID) [PMID 33961781]; ABCB8 (BioGRID) [PMID 33961781]; ACTB (BioGRID) [PMID 8228254]; ACTG1 (HPRD) [PMID 8228254]; ADCK1 (BioGRID) [PMID 33961781]; AGER (BioGRID) [PMID 23164356]; AMFR (BioGRID) [PMID 33961781]; ANKRD44 (BioGRID) [PMID 33961781]; ANXA1 (BioGRID/HPRD) [PMID 10882119, 24939696]; AP5Z1 (BioGRID) [PMID 33961781]; ARFGEF1 (BioGRID) [PMID 33961781]; ARFGEF2 (BioGRID) [PMID 33961781]; ARFGEF3 (BioGRID) [PMID 33961781]; ATL2 (BioGRID) [PMID 33961781]; ATL3 (BioGRID) [PMID 33961781]; ATM (BioGRID) [PMID 33961781]; ATP12A (BioGRID) [PMID 33961781]; ATP6V1H (BioGRID) [PMID 33961781]; BRAT1 (BioGRID) [PMID 33961781]; BTAF1 (BioGRID) [PMID 33961781]; CAMK1 (BioGRID) [PMID 33961781]; CDS1 (BioGRID) [PMID 33961781]; CIP2A (BioGRID) [PMID 33961781]; CLMN (BioGRID) [PMID 33961781]; CNOT7 (BioGRID) [PMID 33961781].
FPR1 interacts with CNOT8 (BioGRID) [PMID 33961781]; CNOT9 (BioGRID) [PMID 33961781]; COG1 (BioGRID) [PMID 33961781]; COG2 (BioGRID) [PMID 33961781]; COG3 (BioGRID) [PMID 33961781]; COG4 (BioGRID) [PMID 33961781]; COG6 (BioGRID) [PMID 33961781]; COQ5 (BioGRID) [PMID 33961781]; COQ8B (BioGRID) [PMID 33961781]; CSE1L (BioGRID) [PMID 33961781]; DMXL2 (BioGRID) [PMID 33961781]; DNAAF5 (BioGRID) [PMID 33961781]; DNAJC19 (BioGRID) [PMID 33961781]; DOP1B (BioGRID) [PMID 33961781]; DPH6 (BioGRID) [PMID 33961781]; DYM (BioGRID) [PMID 33961781]; EARS2 (BioGRID) [PMID 33961781]; ECPAS (BioGRID) [PMID 33961781]; EDEM3 (BioGRID) [PMID 33961781]; EFR3A (BioGRID) [PMID 33961781]; EPN1 (BioGRID) [PMID 33961781]; ERAP1 (BioGRID) [PMID 33961781]; ERGIC2 (BioGRID) [PMID 33961781]; EXOC2 (BioGRID) [PMID 33961781]; EXOC3 (BioGRID) [PMID 33961781].
FPR1 interacts with EXOC6 (BioGRID) [PMID 33961781]; EXOC7 (BioGRID) [PMID 33961781]; FADS1 (BioGRID) [PMID 33961781]; FANCA (BioGRID) [PMID 33961781]; FANCD2 (BioGRID) [PMID 33961781]; FANCG (BioGRID) [PMID 33961781]; FASTKD1 (BioGRID) [PMID 33961781]; FASTKD5 (BioGRID) [PMID 33961781]; FCSK (BioGRID) [PMID 33961781]; GBF1 (BioGRID) [PMID 33961781]; GCN1 (BioGRID) [PMID 33961781]; GEMIN4 (BioGRID) [PMID 33961781]; GNAI2 (HPRD) [PMID 8663057]; GPR89A (BioGRID) [PMID 33961781]; GPR89B (BioGRID) [PMID 33961781]; GRK2 (IntAct/HPRD) [PMID 7836371, 22447027]; HIP1R (BioGRID) [PMID 33961781]; INTS1 (BioGRID) [PMID 33961781]; INTS2 (BioGRID) [PMID 33961781]; IP6K1 (BioGRID) [PMID 33961781]; IPO11 (BioGRID) [PMID 33961781]; IPO13 (BioGRID) [PMID 33961781]; IPO8 (BioGRID) [PMID 33961781]; ITPRIP (BioGRID) [PMID 33961781]; KNTC1 (BioGRID) [PMID 33961781].
FPR1 interacts with LGALS3 (BioGRID) [PMID 33961781]; LMBRD2 (BioGRID) [PMID 33961781]; LPGAT1 (BioGRID) [PMID 33961781]; MAP2K2 (BioGRID) [PMID 33961781]; MAPK13 (IntAct) [PMID 22447027]; MAPK3 (IntAct) [PMID 22447027]; MLST8 (BioGRID) [PMID 33961781]; MSMO1 (BioGRID) [PMID 33961781]; MTOR (BioGRID) [PMID 33961781]; MTX1 (BioGRID) [PMID 33961781]; MZT2B (BioGRID) [PMID 33961781]; NAV1 (BioGRID) [PMID 33961781]; NOMO1 (BioGRID) [PMID 33961781]; OCLN (BioGRID) [PMID 33961781]; ORMDL1 (BioGRID) [PMID 33961781]; OXA1L (BioGRID) [PMID 33961781]; PANK4 (BioGRID) [PMID 33961781]; PCCA (BioGRID) [PMID 33961781]; PDK1 (BioGRID) [PMID 33961781]; PDK3 (BioGRID) [PMID 33961781]; PDS5A (BioGRID) [PMID 33961781]; PDXDC1 (BioGRID) [PMID 33961781]; PEX3 (BioGRID) [PMID 33961781]; PGM3 (BioGRID) [PMID 33961781]; PI4KA (BioGRID) [PMID 33961781].
FPR1 interacts with PLEKHG4 (BioGRID) [PMID 33961781]; PPP6R1 (BioGRID) [PMID 33961781]; PRDX1 (BioGRID) [PMID 29339092]; PRKDC (BioGRID) [PMID 33961781]; RAB18 (BioGRID) [PMID 33961781]; RAB29 (BioGRID) [PMID 33961781]; RAB38 (BioGRID) [PMID 33961781]; RAB39B (BioGRID) [PMID 33961781]; RAD51D (BioGRID) [PMID 33961781]; RARS2 (BioGRID) [PMID 33961781]; RIF1 (BioGRID) [PMID 33961781]; RNF213 (BioGRID) [PMID 33961781]; RUSF1 (BioGRID) [PMID 33961781]; SAA1 (HPRD) [PMID 10753626]; SAA2 (HPRD) [PMID 10753626]; SIMC1 (BioGRID) [PMID 33961781]; SLC6A8 (BioGRID) [PMID 33961781]; SLC7A2 (BioGRID) [PMID 33961781]; SPG11 (BioGRID) [PMID 33961781]; STK17B (BioGRID) [PMID 33961781]; SYNGR2 (BioGRID) [PMID 33961781]; TBC1D9B (BioGRID) [PMID 33961781]; TELO2 (BioGRID) [PMID 33961781]; THADA (BioGRID) [PMID 33961781]; TMCO1 (BioGRID) [PMID 33961781].
FPR1 interacts with TMEM161B (BioGRID) [PMID 33961781]; TMEM209 (BioGRID) [PMID 33961781]; TNKS1BP1 (BioGRID) [PMID 33961781]; TNPO3 (BioGRID) [PMID 33961781]; TTI1 (BioGRID) [PMID 33961781]; TTI2 (BioGRID) [PMID 33961781]; TTK (BioGRID) [PMID 33961781]; TUBB8 (BioGRID) [PMID 33961781]; TUBGCP2 (BioGRID) [PMID 33961781]; TUBGCP4 (BioGRID) [PMID 33961781]; UFL1 (BioGRID) [PMID 33961781]; URB1 (BioGRID) [PMID 33961781]; USP24 (BioGRID) [PMID 33961781]; VARS2 (BioGRID) [PMID 33961781]; VPS8 (BioGRID) [PMID 33961781]; VRK2 (BioGRID) [PMID 33961781]; WDFY3 (BioGRID) [PMID 33961781]; XPO1 (BioGRID) [PMID 33961781]; XPO4 (BioGRID) [PMID 33961781]; XPO5 (BioGRID) [PMID 33961781]; XPO6 (BioGRID) [PMID 33961781]; XPO7 (BioGRID) [PMID 33961781]; XRCC2 (BioGRID) [PMID 33961781]; ZW10 (BioGRID) [PMID 33961781].